# positive regulation of activin receptor signaling pathway

Organism: Xenopus laevis
Source: Gene Ontology annotations
Aspect: biological process
Evidence codes: ISA sequence alignment

Any process that activates or increases the frequency, rate or extent of the activity of any activin receptor signaling pathway.

Genes annotated directly (1):
- fgf9.S (fibroblast growth factor 9 S homeolog): acts upstream of or within, ISA PMID:16219985

Identifier: GO:0032927
Synonyms: positive regulation of activin receptor signalling pathway; up regulation of activin receptor signaling pathway; up-regulation of activin receptor signaling pathway; upregulation of activin receptor signaling pathway
Parent terms: is a regulation of activin receptor signaling pathway; is a positive regulation of transmembrane receptor protein serine/threonine kinase signaling pathway
Regulates: positively regulates activin receptor signaling pathway
